# Acromelic frontonasal dysplasia ORPHA:1827

Organism: Homo sapiens
Source: Enrichr library Orphanet Augmented 2021
Set type: genes associated with a disease
Resource: http://www.orphadata.org/

Genes (101):
ABL2 AFF4 AGO4 AGPAT4 ANKFY1 APAF1 APC ASAP1 ATP2B1 BACH1 BASP1 BAZ2B BLTP1 BMPR2 BOD1L1 BRAF BRWD3 CBL CCDC93 CCNT2 CEP170 CPEB2 DENND5A DICER1 DIP2B
DISC1 DMXL2 DOCK4 EPC2 EPG5 ERBIN EVI5 FAM168A FBXO11 FCHO2 FEM1C FNDC3A FRYL GAB2 GPATCH2L HIVEP1 KCTD12 KIAA0232 KIDINS220 KIF1B KLF7 KLHL2 LRRC4 MACF1 MAML2
MAP4K4 MED13 MED13L MEGF9 MTMR3 MYO5A NHS NIPBL NUFIP2 OGFRL1 PCNX1 PICALM PIKFYVE PJA2 PLEKHM3 PRR14L PSEN1 PTPN12 QKI RAPGEF2 RLIM RNF111 RNF169 RTL5 SAMD8
SBF2 SETX SIK3 SIPA1L2 SLC12A6 SLC8A1 SNX18 SNX30 SPAG9 SYNJ1 TANC2 TAOK1 TBC1D9 TET3 TMEM131 TRIO TRIP12 TSC22D2 WDFY3 WDR26 WDR47 ZDHHC17 ZFYVE16 ZNF516 ZNF609
ZSWIM6
